Gene set: Hypospadias
Species: Homo sapiens
Database: Enrichr library DisGeNET
Set type: genes associated with a disease
Resource: https://www.disgenet.org

Genes (194):
ADK, AMH, AR, ARCN1, ARID1B, ARNT2, ARSD, ARX, ATF3, ATPAF2, ATR, ATRX, B3GLCT, BCOR, BMP7, BNC2, BUB1B, CCDC26, CCDC59, CD44, CDC45, CDCA7, CDKN1C, CHRNG, CILK1,
CREBBP, CUL4B, CUL7, CYB5A, CYP11A1, CYP17A1, CYP19A1, CYP1A1, CYP21A2, DACT1, DCHS1, DGKK, DHCR7, DKC1, DMRT3, DNAH6, DNAJC19, DOCK11, DYNC2LI1, EEFSEC, EFNB1, EHMT1, EP300, ESCO2, ESR1,
ESR2, EVC, EVC2, EXOC3, EYA1, FAT4, FBXL4, FGF10, FGF8, FGFR1, FGFR2, FIG4, FKBP4, FLNA, FRAS1, FREM2, GATA4, GLI1, GLI3, GPC3, GPC4, GRIP1, GSTM1, GSTT1, H19,
HAAO, HCCS, HDAC8, HNF1B, HOXA-AS2, HOXA13, HOXA3, HOXA4, HOXB6, HOXD13, HSD17B13, HSD17B3, HSD17B7, HSD3B2, IGF2, KCNMA1, KCNMA1-AS1, KLF6, KMT2A, LETM1, LHCGR, LIG4, LMNA, MAMLD1, MAP3K1,
MAPRE2, MCTP2, MECP2, MED12, MED25, MID1, MKKS, MMP11, MSH4, MYBPH, NAA10, NELFA, NIPBL, NOTCH2, NR0B1, NR5A1, NSD2, NSUN2, ORC6, PAX6, PCNT, PDE4D, PEX1, PEX10, PEX11B,
PEX12, PEX13, PEX14, PEX16, PEX19, PEX2, PEX26, PEX3, PEX5, PEX6, PIEZO2, PIP, PITX2, POLA1, POR, PQBP1, PRKAR1A, PTDSS1, PTPN11, RAD21, RBBP8, RERE, RNF128, RPL10, RPL35A,
RSPO1, SALL1, SAMD9, SCARB1, SETBP1, SETD5, SHH, SIN3A, SIX6, SMC1A, SMC3, SOX2, SOX9, SPECC1L, SRD5A1, SRD5A2, SRY, SSR4, STAR, TAPT1, TAX1BP1, TBX22, TFAP2A, TMEM70, TP63,
TTC8, UBA1, UBR1, VAC14, VAMP7, WASHC5, WDR35, WIF1, WNT4, WNT7A, WT1, WTAP, WTIP, WWOX, ZFHX3, ZFPM2, ZFY, ZMPSTE24, ZMYM3
